Organism: Homo sapiens
Source: miEAA, miRTarBase mature

microRNAs (17):
- hsa-miR-1236-3p
- hsa-miR-1587
- hsa-miR-335-5p
- hsa-miR-3620-5p
- hsa-miR-378g
- hsa-miR-4492
- hsa-miR-4498
- hsa-miR-4656
- hsa-miR-4675
- hsa-miR-4741
- hsa-miR-5001-5p
- hsa-miR-6515-3p
- hsa-miR-6726-3p
- hsa-miR-6762-3p
- hsa-miR-6829-5p
- hsa-miR-762
- hsa-miR-769-5p

microRNA set: BARX2
